# Meckel syndrome 13

Organism: Mus musculus
Source: Alliance of Genome Resources disease annotations
Evidence codes: IEA electronic annotation

A Meckel syndrome that is characterized by occipital encephalocele, polydactyly, polycystic kidneys, micrognathia, contractures, and perinatal lethality and that has material basis in homozygous or compound heterozygous mutation in the TMEM107 gene on chromosome 17p13.

Associated genes (1):
- Tmem107 (transmembrane protein 107): implicated via orthology, IEA based on TMEM107 (Hsa)

Identifier: DOID:0080253
Synonyms: Meckel syndrome, type 13; MKS13
Parent terms: is a autosomal recessive disease; is a Meckel syndrome; is a polycystic kidney disease; is a polydactyly; is a Encephalocele
